Gene list: intracellular mRNA localization (GO:0008298)
Species: Danio rerio
Database: FishEnrichr library GO Biological Process GeneRIF Predicted zscore
Set type: genes predicted for the term from their co-expression with genes already linked to it

Genes (123):
- prmt6 (protein arginine methyltransferase 6)
- kif11 (kinesin family member 11)
- ddx39ab (DExD-box helicase 39Ab)
- porcnl (porcupine O-acyltransferase like)
- sall4 (spalt-like transcription factor 4)
- dkc1 (dyskerin pseudouridine synthase 1)
- tjp3 (tight junction protein 3)
- micall2a (mical-like 2a)
- hcfc1a (host cell factor C1a)
- hells (helicase, lymphoid specific)
- elavl2 (ELAV like RNA binding protein 2)
- asz1 (ankyrin repeat, SAM and basic leucine zipper domain containing 1)
- lmo7b (LIM domain 7b)
- smad5 (SMAD family member 5)
- ccnb2 (cyclin B2)
- hmmr (hyaluronan mediated motility receptor)
- cdh1 (cadherin 1, type 1, E-cadherin (epithelial))
- cdt1 (chromatin licensing and DNA replication factor 1)
- tnpo2a (transportin 2a)
- chd7 (chromodomain helicase DNA binding protein 7)
- arf5 (ADP-ribosylation factor 5)
- ttk (ttk protein kinase)
- grip2a (glutamate receptor interacting protein 2a)
- ctsba (cathepsin Ba)
- mapk14a (mitogen-activated protein kinase 14a)
- gdf3 (growth differentiation factor 3)
- rbpja (recombination signal binding protein for immunoglobulin kappa J region a)
- ctcf (CCCTC-binding factor (zinc finger protein))
- pou5f3 (POU domain, class 5, transcription factor 3)
- ctnnb2 (catenin, beta 2)
- tmprss4a (transmembrane serine protease 4a)
- snai1a (snail family zinc finger 1a)
- cdc25b (cell division cycle 25B)
- vrtn (vertebrae development associated)
- ncaph (non-SMC condensin I complex, subunit H)
- nolc1 (nucleolar and coiled-body phosphoprotein 1)
- pcna (proliferating cell nuclear antigen)
- micall2b (mical-like 2b)
- apela (apelin receptor early endogenous ligand)
- irag2 (inositol 1,4,5-triphosphate receptor associated 2)
- ezh2 (enhancer of zeste 2 polycomb repressive complex 2 subunit)
- unga (uracil DNA glycosylase a)
- mylipa (myosin regulatory light chain interacting protein a)
- sox3 (SRY-box transcription factor 3)
- aspm (assembly factor for spindle microtubules)
- tdgf1 (teratocarcinoma-derived growth factor 1)
- rac1a (Rac family small GTPase 1a)
- pak4 (p21 protein (Cdc42/Rac)-activated kinase 4)
- sae1 (SUMO1 activating enzyme subunit 1)
- elavl1a (ELAV like RNA binding protein 1a)
- avd (avidin)
- lnx2b (ligand of numb-protein X 2b)
- uhrf1 (ubiquitin-like with PHD and ring finger domains 1)
- rad21a (RAD21 cohesin complex component a)
- gdf9 (growth differentiation factor 9)
- ccnb1 (cyclin B1)
- slc43a1a (solute carrier family 43 member 1a)
- sox11b (SRY-box transcription factor 11b)
- ncapd2 (non-SMC condensin I complex, subunit D2)
- nucleolin (nucleolin multifunctional protein)
- plrg1 (pleiotropic regulator 1)
- esco2 (establishment of sister chromatid cohesion N-acetyltransferase 2)
- cnot8 (CCR4-NOT transcription complex, subunit 8)
- snu13b (SNU13 homolog, small nuclear ribonucleoprotein b (U4/U6.U5))
- fgfr1a (fibroblast growth factor receptor 1a)
- spns1 (SPNS lysolipid transporter 1, lysophospholipid)
- med24 (mediator complex subunit 24)
- prpf8 (pre-mRNA processing factor 8)
- bmb (brambleberry)
- smarca4a (SWI/SNF related BAF chromatin remodeling complex subunit ATPase 4a)
- pias4a (protein inhibitor of activated STAT, 4a)
- llgl1 (LLGL scribble cell polarity complex component 1)
- smad2 (SMAD family member 2)
- utp25 (UTP25 small subunit processor component)
- metap2b (methionyl aminopeptidase 2b)
- desi2 (desumoylating isopeptidase 2)
- tbx16 (T-box transcription factor 16)
- cyp11a1.1 (cytochrome P450 family 11 subfamily A member 1, tandem duplicate 1)
- ctnna1 (catenin alpha 1)
- ror2 (receptor tyrosine kinase-like orphan receptor 2)
- axin1 (axin 1)
- ruvbl1 (RuvB-like AAA ATPase 1)
- celf1 (cugbp, Elav-like family member 1)
- sox19b (SRY-box transcription factor 19b)
- ccne1 (cyclin E1)
- gspt1l (G1 to S phase transition 1, like)
- pip5k1aa (phosphatidylinositol-4-phosphate 5-kinase, type I, alpha, a)
- lpar2b (lysophosphatidic acid receptor 2b)
- vangl2 (VANGL planar cell polarity protein 2)
- eif4ebp3l (eukaryotic translation initiation factor 4E binding protein 3, like)
- ryk (receptor like tyrosine kinase)
- racgap1 (Rac GTPase activating protein 1)
- pard6gb (par-6 family cell polarity regulator gamma b)
- septin9a (septin 9a)
- cnp (2',3'-cyclic nucleotide 3' phosphodiesterase)
- epb41l5 (erythrocyte membrane protein band 4.1 like 5)
- ssrp1a (structure specific recognition protein 1a)
- caprin2 (caprin family member 2)
- cdk2 (cyclin dependent kinase 2)
- aurka (aurora kinase A)
- slc16a3b (solute carrier family 16 member 3b)
- anln (anillin, actin binding protein)
- ajuba (ajuba LIM protein)
- eomesa (eomesodermin homolog a)
- sass6 (SAS-6 centriolar assembly protein)
- fbl (fibrillarin rRNA 2'-O-methyltransferase)
- gpc4 (glypican 4)
- chd8 (chromodomain helicase DNA binding protein 8)
- dazl (deleted in azoospermia like)
- dtl (denticleless E3 ubiquitin protein ligase adapter)
- rarab (retinoic acid receptor, alpha b)
- tbp (TATA box binding protein)
- sox19a (SRY-box transcription factor 19a)
- bmp15 (bone morphogenetic protein 15)
- top2a (DNA topoisomerase II alpha)
- dvl2 (dishevelled segment polarity protein 2)
- foxh1 (forkhead box H1)
- tor1 (torsin family 1)
- plk1 (polo-like kinase 1 (Drosophila))
- hdac1 (histone deacetylase 1)
- cenpw (centromere protein W)
- aurkb (aurora kinase B)
- epcam (epithelial cell adhesion molecule)
